# PD139244

Organism: Homo sapiens
Source: Probes & Drugs

Targets (4):
- CAVIN4 (caveolae associated protein 4): covalent
- MURB: covalent
- MURD: covalent
- MURE: covalent
